Organism: Homo sapiens
Source: Orphanet rare diseases and associated genes

Associated genes (2):
- GJB2 (gap junction protein beta 2): disease-causing germline mutation(s)
- GJB6 (gap junction protein beta 6): disease-causing germline mutation(s), PMID:15140211

Disease: KID syndrome
A rare congenital ectodermal disorder characterized by vascularizing keratitis, hyperkeratotic skin lesions and hearing loss.
Identifier: ORPHA:477
Parent terms: is a Ectodermal dysplasia syndrome; is a Rare syndromic genetic deafness; is a Autosomal dominant disease with diffuse palmoplantar keratoderma as a major feature; is a Autosomal recessive disease with diffuse palmoplantar keratoderma as a major feature; is a Autosomal ichthyosis syndrome with other associated signs; is a Rare genetic inflammatory/autoimmune corneal disorder; is a Rare inflammatory/autoimmune corneal disorder
